# E2F4 (E2F transcription factor 4) (part 3 of 5)

Organism: Homo sapiens
Source: GTRD 20.06
Method: at least one ChIP-seq meta-cluster of the factor in the promoter, -1000 to +100 bp from the transcription start site

Bound genes, continued:
ENSG00000280893, ENSG00000280987, ENSG00000281010, ENSG00000281311, ENSG00000281348, ENSG00000281501, ENSG00000281808, ENSG00000281938, ENSG00000282278, ENSG00000282381, ENSG00000282527, ENSG00000282682, ENSG00000282827, ENSG00000282836, ENSG00000282840, ENSG00000282870, ENSG00000282907, ENSG00000282988, ENSG00000282995, ENSG00000282996, ENSG00000283023, ENSG00000283117, ENSG00000283143, ENSG00000283151, ENSG00000283189,
ENSG00000283201, ENSG00000283208, ENSG00000283224, ENSG00000283233, ENSG00000283234, ENSG00000283251, ENSG00000283332, ENSG00000283352, ENSG00000283403, ENSG00000283515, ENSG00000283549, ENSG00000283563, ENSG00000283577, ENSG00000283580, ENSG00000283590, ENSG00000283602, ENSG00000283635, ENTPD1-AS1, ENTPD3-AS1, ENTPD4, ENTPD5, ENTPD6, ENTPD7, ENTR1, ENTREP3,
ENY2, EOGT, EOLA1, EOLA1-DT, EOLA2, EOLA2-DT, EP300, EP300-AS1, EP400P1, EPAS1, EPB41, EPB41L1, EPB41L2, EPB41L4A, EPB41L4B, EPB41L5, EPC1, EPC1-AS1, EPC2, EPCAM, EPCIP-AS1, EPG5, EPHB3, EPHB4, EPHX1,
EPHX2, EPM2A, EPM2A-DT, EPM2AIP1, EPN1, EPN3, EPOR, EPPK1, EPRS1, EPS15, EPS15-AS1, EPS15L1, EPS8, EPS8L1, EPS8L2, ERAL1, ERAP1, ERBB2, ERBB3, ERBIN, ERC1, ERCC1, ERCC2, ERCC3, ERCC4,
ERCC5, ERCC6, ERCC6L, ERCC6L2, ERCC6L2-AS1, ERCC8, EREG, ERF, ERFE, ERG28, ERGIC1, ERGIC2, ERGIC3, ERH, ERI1, ERI2, ERI3, ERICH1, ERICH6, ERICH6-AS1, ERLEC1, ERLIN1, ERLIN2, ERLN, ERMAP,
ERMARD, ERMP1, ERN1, ERN2, ERO1A, ERO1B, ERP29, ERP44, ERRFI1, ERV3-1, ERVE-5, ERVK3-1, ESAM, ESAM-AS1, ESCO2, ESD, ESF1, ESPL1, ESPN, ESR1, ESR2, ESRP1, ESRP2, ESRRA, ESS2,
ESYT1, ESYT2, ETAA1, ETFA, ETFB, ETFBKMT, ETFDH, ETFRF1, ETHE1, ETNK1, ETNK1-DT, ETNK2, ETS1, ETS2, ETV1, ETV2, ETV3, ETV4, ETV5, ETV6, EVI5, EVI5L, EVL, EWSR1, EXD1,
EXD2, EXD3, EXO1, EXO5, EXOC1, EXOC2, EXOC3, EXOC3L1, EXOC3L2, EXOC3L4, EXOC4, EXOC5, EXOC6, EXOC7, EXOC8, EXOG, EXOSC1, EXOSC10, EXOSC2, EXOSC3, EXOSC4, EXOSC5, EXOSC6, EXOSC7, EXOSC8,
EXOSC9, EXPH5, EXT1, EXT2, EXTL2, EXTL3, EXTL3-AS1, EYA3, EZH1, EZH2, EZR, EZR-AS1, F11-AS1, F11R, F12, F2R, F3, F8, FA2H, FAABTP, FAAP100, FAAP20, FAAP24, FABP3, FABP5P3,
FADD, FADS1, FADS2, FADS3, FAF1, FAF2, FAHD1, FAHD2A, FAIM, FAM110A, FAM111A, FAM111A-DT, FAM111B, FAM114A1, FAM117A, FAM117B, FAM120A, FAM120AOS, FAM120B, FAM120C, FAM124B, FAM131B-AS2, FAM131C, FAM133B, FAM135A,
FAM135A-AS1, FAM13A, FAM13B, FAM149B1, FAM156A, FAM161A, FAM162A, FAM167A, FAM168A, FAM168B, FAM171A2, FAM174B, FAM174C, FAM178B, FAM184A, FAM185A, FAM187A, FAM193A, FAM193B, FAM199X, FAM20C, FAM216A, FAM217A, FAM217B, FAM219A,
FAM219B, FAM220A, FAM221A, FAM221B, FAM222A, FAM222B, FAM227A, FAM227B, FAM228B, FAM229B, FAM234A, FAM241A, FAM241B, FAM24B, FAM32A, FAM3C, FAM3D, FAM47E, FAM53A, FAM53B, FAM76A, FAM76B, FAM78A, FAM86B1, FAM86B3P,
FAM86C1P, FAM86DP, FAM86EP, FAM86HP, FAM86JP, FAM86KP, FAM89B, FAM8A1, FAM91A1, FAN1, FANCA, FANCB, FANCD2, FANCE, FANCG, FANCI, FANCL, FANCM, FAR1, FAR2, FARP1, FARP2, FARSA, FARSB, FASN,
FASTK, FASTKD1, FASTKD2, FASTKD3, FASTKD4, FASTKD5, FAT1, FAU, FAUP4, FAXDC2, FBF1, FBH1, FBL, FBLN1, FBRS, FBXL12, FBXL13, FBXL14, FBXL16, FBXL17, FBXL18, FBXL19, FBXL20, FBXL3, FBXL5,
FBXL8, FBXL9P, FBXO11, FBXO15, FBXO17, FBXO21, FBXO22, FBXO24, FBXO25, FBXO28, FBXO3, FBXO30, FBXO31, FBXO32, FBXO34, FBXO34-AS1, FBXO38, FBXO4, FBXO42, FBXO43, FBXO45, FBXO46, FBXO47, FBXO48, FBXO5,
FBXO6, FBXO7, FBXO8, FBXO9, FBXW11, FBXW2, FBXW4, FBXW5, FBXW7, FBXW8, FBXW9, FCF1, FCGRT, FCHO1, FCHSD1, FCHSD2, FCRL1, FCRLB, FCSK, FDFT1, FDPS, FDXACB1, FDXR, FECH, FEM1A,
FEM1B, FEN1, FER, FER1L4, FERMT3, FERRY3, FGD4, FGD5-AS1, FGD6, FGF13, FGF14-AS2, FGF14-IT1, FGF2, FGF5, FGF9, FGFR1, FGFR1OP2, FGFR3, FGFR4, FGFRL1, FGGY, FH, FHAD1, FHIP1A, FHIP1A-DT,
FHIP1B, FHIP2A, FHIT, FHL1P1, FHL2, FHL3, FHOD1, FHOD3, FIBCD1, FIBIN, FIBP, FICD, FIG4, FIGN, FIGNL1, FILIP1L, FIP1L1, FIRRE, FIRRM, FIS1, FITM2, FIZ1, FKBP10, FKBP14, FKBP15,
FKBP1A, FKBP2, FKBP3, FKBP4, FKBP5, FKBP7, FKBP8, FKBPL, FKRP, FKTN, FKTN-AS1, FLAD1, FLCN, FLJ30679, FLJ33534, FLJ38576, FLNB, FLNC, FLNC-AS1, FLOT1, FLT3LG, FLVCR1, FLVCR1-DT, FLYWCH1, FLYWCH2,
FMC1, FMC1-LUC7L2, FMN1, FMNL1, FMNL2, FMNL3, FMO5, FMR1, FMR1-AS1, FN1, FN3K, FN3KRP, FNBP1L, FNBP4, FNDC11, FNDC3A, FNDC3B, FNDC4, FNIP1, FNIP2, FNTA, FNTB, FO704657.1, FOCAD-AS1, FOS,
FOSB, FOSL1, FOXA1, FOXA3, FOXD1, FOXD3, FOXD3-AS1, FOXH1, FOXJ1, FOXJ2, FOXJ3, FOXK1, FOXK2, FOXL1, FOXL2NB, FOXM1, FOXN2, FOXN3, FOXN3-AS1, FOXN4, FOXO1, FOXO3, FOXO4, FOXP1, FOXP4-AS1,
FOXRED1, FOXRED2, FPGS, FPGT, FPGT-TNNI3K, FRA10AC1, FRAT1, FRAT2, FREM2, FRG1, FRG1-DT, FRG1BP, FRG1CP, FRG1HP, FRG1JP, FRMD5, FRMD6, FRMD8, FRMPD1, FRS2, FRS3, FSAF1, FSCN1, FSD1, FSD1L,
FSIP1, FST, FSTL3, FSTL4, FTCD, FTCDNL1, FTH1, FTL, FTO, FTSJ1, FTSJ3, FTX, FUBP3, FUCA1, FUNDC1, FUNDC2, FURIN, FUS, FUT1, FUT8, FUZ, FXN, FXR1, FXR2, FXYD5,
FXYD6, FYCO1, FYN, FYRD1, FYTTD1, FZD1, FZD2, FZD3, FZD4, FZD4-DT, FZD5, FZD6, FZD7, FZD8, FZD9, FZR1, G0S2, G2E3, G3BP1, G3BP2, G6PC3, G6PD, GAA, GAB1, GAB2,
GABARAP, GABARAPL1, GABBR1, GABBR2, GABPA, GABPB1, GABPB2, GABRE, GABRQ, GAD1, GAD2, GADD45A, GADD45G, GADD45GIP1, GAK, GAL, GAL3ST1, GAL3ST4, GALC, GALE, GALK1, GALK2, GALM, GALNT11, GALNT12,
GALNT18, GALNT2, GALNT4, GALNT7, GALNT7-DT, GALT, GAMT, GAN, GANAB, GANC, GAPDH, GAPVD1, GAR1, GAR1-DT, GAREM1, GAREM2, GARIN5A, GARNL3, GARRE1, GARS1, GART, GAS1RR, GAS2, GAS2L1, GAS2L3,
GAS6, GAS6-DT, GATA1, GATA2, GATA3, GATA3-AS1, GATA6, GATA6-AS1, GATAD2A, GATAD2B, GATB, GATC, GATD1, GATD1-DT, GATM, GBA1, GBA1LP, GBA2, GBF1, GBX1, GBX2, GCA, GCAT, GCC1, GCC2,
GCC2-AS1, GCDH, GCFC2, GCH1, GCHFR, GCK, GCLC, GCLM, GCN1, GCNT1, GCSH, GDA, GDAP1, GDAP2, GDE1, GDF15, GDF2, GDF5, GDF9, GDI1, GDI2, GDPD1, GDPD3, GDPD5, GDPGP1,
GEM, GEMIN2, GEMIN4, GEMIN5, GEMIN6, GEMIN7, GEMIN8, GEN1, GET1, GET3, GET4, GFER, GFI1B, GFM1, GFM2, GFOD1, GFOD3P, GFPT1, GFUS, GFY, GGA2, GGACT, GGCT, GGCX, GGH,
GGNBP2, GGPS1, GGT7, GHITM, GHRHR, GID4, GID8, GIGYF2, GIHCG, GIN1, GINM1, GINS1, GINS2, GINS3, GINS4, GIPC1, GIPR, GIRGL, GIT1, GIT2, GJC2, GK, GK5, GLA, GLB1,
GLB1L, GLCCI1, GLCE, GLDN, GLE1, GLG1, GLI1, GLI2, GLI3, GLI4, GLIPR2, GLIS2, GLIS3, GLMP, GLO1, GLOD4, GLRA3, GLRX, GLRX2, GLRX3, GLRX5, GLS, GLS2, GLT8D1, GLT8D2,
GLTC1, GLTP, GLUD1, GLUD1P2, GLUD1P3, GLUL, GLYATL1-AS1, GLYCTK, GLYR1, GM2A, GMCL1, GMDS, GMDS-DT, GMEB1, GMEB2, GMFB, GMFG, GMNN, GMPPA, GMPPB, GMPR, GMPR2, GMPS, GNA11, GNA12,
GNA13, GNA15-DT, GNAI2, GNAI3, GNAO1, GNAO1-DT, GNAQ, GNAS, GNAS-AS1, GNAT1, GNAZ, GNB1, GNB1-DT, GNB1L, GNB2, GNB4, GNB5, GNE, GNG5, GNL1, GNL2, GNL3, GNL3L, GNMT, GNPAT,
GNPDA1, GNPDA2, GNPNAT1, GNPTAB, GNPTG, GNRHR2, GNS, GOLGA1, GOLGA2, GOLGA3, GOLGA4, GOLGA4-AS1, GOLGA5, GOLGA7, GOLGA8A, GOLGA8B, GOLGB1, GOLIM4, GOLM1, GOLM2, GOLPH3, GOLPH3L, GOLT1B, GON4L, GON7,
GOPC, GORAB, GORAB-AS1, GORASP1, GORASP2, GOSR1, GOSR2, GOT1, GOT1-DT, GOT2, GP6, GPAA1, GPALPP1, GPAM, GPANK1, GPAT3, GPAT4, GPATCH11, GPATCH4, GPATCH8, GPBP1, GPBP1L1, GPC1, GPC1-AS1, GPC2,
GPC5, GPCPD1, GPD1L, GPD2, GPER1, GPHN, GPHRA, GPHRB, GPI, GPIHBP1, GPKOW, GPN1, GPN2, GPN3, GPNMB, GPR107, GPR108, GPR137, GPR137C, GPR146, GPR155, GPR158, GPR160, GPR176, GPR176-DT,
GPR180, GPR19, GPR199P, GPR3, GPR39, GPR63, GPR85, GPR89P, GPRC5A, GPRC5B, GPRC5C, GPRC5D-AS1, GPRIN1, GPS1, GPS2, GPSM2, GPSM3, GPX3, GPX4, GPX5, GRAMD1A, GRAMD1B, GRAMD1C, GRAP2, GRB10,
GRB2, GRB7, GREM1, GRHL1, GRHL3, GRHPR, GRID2, GRIK4, GRINA, GRIP1, GRK2, GRK3, GRK3-AS1, GRK4, GRK5, GRK5-AS1, GRK6, GRM1, GRM8, GRN, GRPEL1, GRPEL2, GRPR, GRSF1, GRTP1,
GRWD1, GS1-24F4.2, GSDMA, GSDMD, GSE1, GSEC, GSG1L, GSK3A, GSK3B, GSK3B-DT, GSKIP, GSPT1, GSPT2, GSR, GSTA4, GSTCD, GSTK1, GSTM2, GSTM4, GSTO1, GSTP1, GSTZ1, GTF2A1, GTF2A1-AS1, GTF2A2,
GTF2B, GTF2E1, GTF2E2, GTF2F2, GTF2H1, GTF2H2C, GTF2H3, GTF2H4, GTF2H5, GTF2I, GTF2IP12, GTF2IRD1, GTF2IRD1P1, GTF3A, GTF3C1, GTF3C2, GTF3C2-AS2, GTF3C3, GTF3C4, GTF3C5, GTF3C6, GTPBP1, GTPBP2, GTPBP3, GTPBP4,
GTPBP6, GTPBP8, GTSE1, GTSE1-DT, GTSF1, GUCD1, GUCY1B1, GUF1, GUK1, GULP1, GUSB, GUSBP1, GUSBP11, GUSBP5, GVQW3, GXYLT1, GYG1, GYS1, GZF1, H1-10, H1-2, H1-4, H1-9P, H2AC11, H2AC12,
H2AC13, H2AC14, H2AC15, H2AC16, H2AC17, H2AC20, H2AC21, H2AC25, H2AC4, H2AC6, H2AC7, H2AC8, H2AC9P, H2AX, H2AZ1, H2AZ2, H2AZ2-DT, H2BC11, H2BC12, H2BC13, H2BC14, H2BC15, H2BC16P, H2BC17, H2BC21,
H2BC26, H2BC2P, H2BC4, H2BC5, H2BC6, H2BC7, H2BC8, H2BC9, H3-3A, H3-3B, H3C10, H3C12, H3C4, H3C7, H3C9P, H3P41, H4C1, H4C11, H4C12, H4C2, H4C3, H4C4, H4C5, H4C8, H6PD,
HABP4, HACD1, HACD2, HACD3, HACE1, HACL1, HACL2, HADH, HADHB, HAGH, HAGHL, HAMP, HAND2, HAND2-AS1, HAPLN3, HAPSTR1, HAR1B, HARBI1, HASPIN, HAT1, HAUS1, HAUS2, HAUS3, HAUS4, HAUS5,
HAUS5-DT, HAUS7, HAUS8, HAVCR2, HAX1, HBA1, HBD, HBEGF, HBP1, HBQ1, HBS1L, HCCS, HCCS-DT, HCFC1, HCFC1R1, HCFC2, HCG15, HCG18, HCG20, HCG27, HCG9, HCN3, HCP5, HCRTR1, HDAC1,
HDAC10, HDAC11, HDAC11-AS1, HDAC2, HDAC3, HDAC4, HDAC4-AS1, HDAC5, HDAC6, HDAC7, HDDC3, HDGF, HDGFL2, HDHD2, HDHD3, HDHD5, HDHD5-AS1, HDIP1, HDLBP, HEATR1, HEATR4, HEATR5A, HEATR5A-DT, HEATR5B, HEATR6,
HEBP1, HEBP2, HECA, HECTD1, HECTD2, HECTD3, HECTD4, HEG1, HELLS, HELQ, HELZ, HEMGN, HEMK1, HEMK2, HEPH, HERC1, HERC2P2, HERC3, HERC4, HERC5, HERPUD1, HERPUD2, HERPUD2-AS1, HES1, HES2,
HES4, HEXA, HEXA-AS1, HEXB, HEXD, HEXIM1, HEXIM2, HEY1, HEY2, HEY2-AS1, HGF, HGFAC, HGS, HHEX, HIBADH, HIBCH, HIC1, HID1, HIF1A, HIF1A-AS3, HIF1AN, HIGD1A, HIGD2A, HIGD2B, HIKESHI,
HILPDA, HILPDA-AS1, HINFP, HINT1, HINT2, HINT3, HIP1, HIPK2, HIPK3, HIRA, HIRIP3, HIST1H3B, HIST1H3C, HIVEP1, HJURP, HJV, HK1, HK2, HK2-DT, HLA-DMA, HLA-F, HLA-F-AS1, HLCS, HLCS-AS1, HLF,
HLTF, HM13, HM13-AS1, HMBOX1, HMBS, HMCES, HMCN1, HMG20A, HMG20B, HMGA1, HMGA2, HMGB1, HMGB2, HMGB3, HMGB3P22, HMGCL, HMGCS1, HMGN1, HMGN2, HMGN3, HMGN3-AS1, HMGN4, HMGN5, HMGXB3, HMGXB4,
HMMR, HMOX2, HMX2, HMX3, HNRNPA0, HNRNPA1, HNRNPA2B1, HNRNPA3, HNRNPAB, HNRNPC, HNRNPD, HNRNPDL, HNRNPF, HNRNPH1, HNRNPH2, HNRNPH3, HNRNPK, HNRNPL, HNRNPLL, HNRNPM, HNRNPR, HNRNPU, HNRNPUL1, HNRNPUL2, HNRNPUL2-BSCL2,
HOMER2, HOMEZ, HOOK1, HOOK2, HOOK3, HOTAIRM1, HOXA1, HOXA10, HOXA10-HOXA9, HOXA4, HOXA6, HOXB-AS1, HOXB2, HOXB3, HOXB4, HOXB5, HOXB9, HOXC-AS1, HOXC10, HOXC13, HOXC5, HOXC6, HOXC9, HOXD3, HP1BP3,
HPCA, HPCAL1, HPF1, HPGD, HPN, HPRT1, HPS1, HPS3, HPS4, HPS5, HPS6, HR, HRAS, HRC, HRH3, HROB, HS1BP3, HS3ST3A1, HS6ST1, hsa-mir-423, HSBP1, HSCB, HSD11B1, HSD11B1-AS1, HSD11B1L,
HSD17B1-AS1, HSD17B10, HSD17B11, HSD17B12, HSD17B14, HSD17B3, HSD17B4, HSD17B6, HSD17B7P2, HSD17B8, HSD3B7, HSD52, HSDL1, HSDL2, HSF1, HSF2, HSF2BP, HSF4, HSP90AA1, HSP90AB1, HSP90B1, HSPA12A, HSPA13, HSPA14, HSPA1A,
HSPA1B, HSPA1L, HSPA2, HSPA2-AS1, HSPA4L, HSPA5, HSPA5-DT, HSPA6, HSPA8, HSPA9, HSPB1, HSPB6, HSPB9, HSPBAP1, HSPD1, HSPE1, HSPE1-MOB4, HSPG2, HSPH1, HTATIP2, HTATSF1, HTD2, HTR3A, HTR5A, HTR7,
HTR7P1, HTT, HTT-AS, HUNK, HUS1, HUWE1, HYAL1, HYAL2, HYAL3, HYCC1, HYI, HYKK, HYLS1, HYPK, IAH1, IARS1, IARS2, IBA57, IBA57-DT, IBTK, ICA1L, ICAM1, ICAM2, ICAM3, ICAM4,
ICAM4-AS1, ICAM5, ICE1, ICE2, ICMT, ICMT-DT, ID1, ID2, ID2-AS1, ID3, IDH1, IDH1-AS1, IDH2, IDH3A, IDH3B, IDH3G, IDI1, IDS, IDUA, IER2, IER3, IER3IP1, IER5, IER5L, IFFO2,
IFI27L1, IFI30, IFI35, IFI6, IFIH1, IFNAR1, IFNAR2, IFNGR1, IFRD1, IFRD2, IFT122, IFT140, IFT172, IFT22, IFT25, IFT27, IFT38, IFT46, IFT52, IFT54, IFT56, IFT57, IFT70A, IFT70B, IFT74,
IFT80, IFT81, IFT88, IGBP1, IGDCC4, IGF1R, IGF2BP1, IGF2BP2, IGF2BP3, IGF2R, IGFBP6, IGFL4, IGFLR1, IGHMBP2, IGLV1-36, IGLV1-44, IGLV1-47, IGLV6-57, IGLVV-66, IGSF11, IGSF3, IGSF9, IK, IKBIP, IKBKB,
IKBKB-DT, IKZF1, IKZF2, IKZF3, IKZF4, IKZF5, IL10RA, IL12A, IL12B, IL12RB1, IL17B, IL17D, IL17RA, IL17RB, IL17RC, IL17RD, IL18R1, IL18RAP, IL1R1, IL20RB, IL23A, IL4I1, IL4R, IL5, IL5RA,
IL6, IL6R, IL6ST, IL6ST-DT, ILDR2, ILF2, ILF3, ILF3-DT, ILK, ILKAP, ILRUN, ILRUN-AS1, IMMP1L, IMMP2L, IMMT, IMP3, IMP4, IMPA1, IMPA2, IMPACT, IMPDH1, IMPDH2, IMPG1, INAFM1, INCA1,
INCENP, ING1, ING2, ING2-DT, ING3, ING4, ING5, INHA, INHBE, INIP, INKA1, INKA2, INKA2-AS1, INO80, INO80B, INO80B-WBP1, INO80C, INO80E, INPP4A, INPP5A, INPP5B, INPP5F, INPP5K, INSIG1, INSIG1-DT,
INSIG2, INSR, INTS1, INTS10, INTS11, INTS12, INTS13, INTS14, INTS15, INTS2, INTS3, INTS4, INTS5, INTS6, INTS6-AS1, INTS6L, INTS6L-AS1, INTS7, INTS8, INTS9, INTU, INVS, IP6K1, IP6K2, IPCEF1,
IPMK, IPO11, IPO13, IPO4, IPO5, IPO7, IPO8, IPO9, IPO9-AS1, IPPK, IQANK1, IQCB1, IQCC, IQCE, IQCH, IQCH-AS1, IQCK, IQCN, IQGAP1, IQGAP2, IQGAP3, IQSEC1, IQUB, IRAG1-AS1, IRAK1,
IRAK1BP1, IRAK2, IRAK4, IREB2, IRF1, IRF2, IRF2-DT, IRF2BP1, IRF2BP2, IRF2BPL, IRF3, IRF4, IRF6, IRF7, IRF8, IRF9, IRGQ, IRS1, IRS2, IRX5, ISCA1, ISCA2, ISCU, ISG15, ISG20,
ISG20L2, ISL1, ISL1-DT, ISL2, ISLR2, ISOC1, ISOC2, IST1, ISX, ISY1, ISY1-RAB43, ISYNA1, ITFG1, ITFG2, ITFG2-AS1, ITGA1, ITGA7, ITGA9, ITGA9-AS1, ITGAE, ITGAV, ITGB1, ITGB1-DT, ITGB1BP1, ITGB2,
ITGB3, ITGB3BP, ITGB4, ITK, ITM2B, ITM2C, ITPK1, ITPKA, ITPKC, ITPR1, ITPR1-DT, ITPR2, ITPR3, ITPRID2, ITPRIP, ITPRIPL1, ITPRIPL2, ITSN1, IWS1, IZUMO4, JADE1, JADE2, JADE3, JAK1, JAK2,
JAKMIP1, JAKMIP1-DT, JAM3, JARID2, JARID2-AS1, JKAMP, JMJD1C, JMJD1C-AS1, JMJD4, JMJD6, JMJD8, JMY, JOSD1, JPH1, JPH2, JPT1, JPT2, JPX, JRK, JRKL, JSRP1, JUND, JUP, KANK1, KANK2,
KANK3, KANSL1, KANSL1-AS1, KANSL1L, KANSL2, KANSL3, KANTR, KASH5, KAT14, KAT2A, KAT2B, KAT5, KAT6A, KAT6B, KAT7, KAT8, KATNA1, KATNAL1, KATNAL2, KATNB1, KATNBL1, KATNIP, KAZALD1, KAZALD1-DT, KAZN,
KBTBD11-OT1, KBTBD2, KBTBD4, KBTBD6, KBTBD6-DT, KBTBD7, KBTBD8, KCMF1, KCNAB1, KCNAB2, KCNC3, KCNC4-DT, KCND2, KCNE3, KCNG1, KCNG3, KCNH1, KCNH2, KCNH4, KCNH6, KCNIP2, KCNIP2-AS1, KCNIP3, KCNJ11, KCNK1,
KCNK5, KCNMB3, KCNMB4, KCNN2, KCNN3, KCNN4, KCNQ1OT1, KCNQ2, KCNQ4, KCNQ5, KCNS2, KCNS3, KCNT1, KCTD10, KCTD11, KCTD12, KCTD13, KCTD14, KCTD15, KCTD16, KCTD18, KCTD2, KCTD20, KCTD21, KCTD21-AS1,
KCTD3, KCTD5, KCTD6, KCTD7, KCTD9, KDELR1, KDELR2, KDM1A, KDM1B, KDM2A, KDM2B, KDM3B, KDM4A, KDM4B, KDM4C, KDM4D, KDM5A, KDM5B, KDM5C, KDM6A, KDM6B, KDSR, KDSR-DT, KEAP1, KGD4,
KHDC1, KHDC1-AS1, KHDC4, KHDRBS1, KHK, KHNYN, KHSRP, KIAA0040, KIAA0232, KIAA0319, KIAA0513, KIAA0753, KIAA0825, KIAA1143, KIAA1191, KIAA1328, KIAA1549, KIAA1586, KIAA1671, KIAA2013, KIDINS220, KIF11, KIF12, KIF13A, KIF13B,
KIF14, KIF15, KIF18A, KIF18B, KIF1B, KIF1C, KIF20A, KIF20B, KIF21A, KIF21B, KIF22, KIF23, KIF23-AS1, KIF27, KIF2A, KIF2C, KIF3C, KIF4A, KIF4B, KIF5A, KIF5B, KIF9, KIFAP3, KIFBP, KIFC1,
KIFC2, KIFC3, KIN, KISS1R, KITLG, KIZ, KLC1, KLC2, KLC3, KLC4, KLF1, KLF10, KLF11, KLF13, KLF14, KLF15, KLF16, KLF2, KLF2-DT, KLF3, KLF4, KLF5, KLF6, KLF7, KLHDC10,
KLHDC2, KLHDC3, KLHDC4, KLHDC8B, KLHL11, KLHL12, KLHL13, KLHL17, KLHL18, KLHL2, KLHL20, KLHL21, KLHL22, KLHL24, KLHL25, KLHL26, KLHL27, KLHL28, KLHL32, KLHL36, KLHL7, KLHL8, KLK2, KLK8, KLKP1,
KLLN, KLRG1, KMT2A, KMT2B, KMT2C, KMT2E, KMT5A, KMT5B, KMT5C, KNL1, KNOP1, KNSTRN, KNTC1, KPNA1, KPNA2, KPNA3, KPNA4, KPNA5, KPNA6, KPNB1, KPNB1-DT, KPTN, KRABD2, KRABD4, KRABD5,
KRAS, KRCC1, KREMEN2, KRI1, KRIT1, KRR1, KRT13, KRT18, KRT18P61, KRT8, KRT80, KRT8P47, KRTAP10-6, KRTAP5-14P, KRTAP5-5, KRTAP5-AS1, KRTCAP2, KSR1, KSR2, KTI12, KTN1, KTN1-AS1, KXD1, KYAT1, KYAT3,
L1CAM, L2HGDH, L3HYPDH, L3MBTL1, L3MBTL2, LACTB, LACTB2, LACTB2-AS1, LAGE3, LAMA3, LAMB1, LAMC3, LAMP1, LAMP3, LAMTOR1, LAMTOR2, LAMTOR3, LAMTOR4, LAMTOR5, LAMTOR5-AS1, LANCL1, LANCL2, LAP3, LAPTM4A, LAPTM4B,
LARP1, LARP1B, LARP4, LARP4B, LARP7, LARS1, LARS2, LAS1L, LASP1, LATS1, LBH, LBHD1, LBR, LCA5, LCA5L, LCDR, LCLAT1, LCMT1, LCMT1-AS1, LCMT2, LCN8, LCNL1, LCOR, LCORL, LCP1,
LCT-AS1, LDAF1, LDAH, LDB1, LDHA, LDHB, LDLR, LDLRAD3, LDLRAD4, LDLRAP1, LEF1, LEF1-AS1, LEMD3, LENEP, LENG1, LENG8, LENG8-AS1, LEPR, LEPROT, LEPROTL1, LETM1, LETM2, LETMD1, LFNG, LGALS1,
LGALSL, LGMN, LGR4, LHB, LHFPL5, LHPP, LHX2, LHX3, LHX4, LHX6, LIAS, LIAT1, LIG1, LIG3, LIMA1, LIMD1, LIMD2, LIMK1, LIMK2, LIMS1, LIN28B, LIN28B-AS1, LIN37, LIN52, LIN54,
LIN7B, LIN7C, LIN9, LINC-PINT, LINC00165, LINC00200, LINC00240, LINC00327, LINC00339, LINC00466, LINC00467, LINC00471, LINC00472, LINC00574, LINC00605, LINC00620, LINC00629, LINC00652, LINC00656, LINC00662, LINC00665, LINC00680, LINC00682, LINC00689, LINC00857,
LINC00869, LINC00881, LINC00886, LINC00910, LINC00921, LINC00933, LINC00958, LINC01003, LINC01011, LINC01013, LINC01089, LINC01115, LINC01116, LINC01124, LINC01126, LINC01128, LINC01132, LINC01134, LINC01140, LINC01144, LINC01162, LINC01168, LINC01194, LINC01224, LINC01270,
LINC01275, LINC01287, LINC01305, LINC01315, LINC01322, LINC01347, LINC01356, LINC01391, LINC01409, LINC01426, LINC01431, LINC01436, LINC01446, LINC01448, LINC01465, LINC01482, LINC01511, LINC01524, LINC01535, LINC01547, LINC01550, LINC01558, LINC01569, LINC01572, LINC01585,
LINC01600, LINC01606, LINC01623, LINC01629, LINC01635, LINC01703, LINC01775, LINC01778, LINC01816, LINC01844, LINC01852, LINC01962, LINC01964, LINC01970, LINC01972, LINC02002, LINC02018, LINC02026, LINC02043, LINC02125, LINC02166, LINC02202, LINC02226, LINC02236, LINC02260,
LINC02288, LINC02321, LINC02356, LINC02361, LINC02372, LINC02408, LINC02432, LINC02453, LINC02482, LINC02506, LINC02569, LINC02577, LINC02583, LINC02593, LINC02609, LINC02613, LINC02614, LINC02693, LINC02702, LINC02709, LINC02716, LINC02722, LINC02724, LINC02733, LINC02739,
LINC02762, LINC02772, LINC02777, LINC02846, LINC02863, LINC02872, LINC02882, LINC02901, LINC02980, LINC02981, LINC02983, LINC02985, LINC02987, LINC03009, LINC03011, LINC03014, LINC03021, LINC03040, LINC03057, LINC03100, LINC03143, LINGO1, LINS1, LIPA, LIPG,
LIPT1, LIPT2, LIPT2-AS1, LITAF, LITATS1, LIX1L, LIX1L-AS1, LLGL1, LLGL2, LLPH, LLPH-DT, LMAN1, LMAN2, LMAN2L, LMBR1, LMBR1L, LMBRD1, LMBRD2, LMCD1, LMF1, LMF2, LMLN, LMNA, LMNB1, LMNB1-DT,
LMNB2, LMNTD2, LMNTD2-AS1, LMO2, LMO4, LMOD1, LMTK2, LNC-LBCS, LNCATV, LNCMB1, LNCOC1, LNPEP, LNPK, LNX2, LOC100128770, LOC100130357, LOC100130612, LOC100287808, LOC100288123, LOC100288637, LOC100289230, LOC100419318, LOC100419928, LOC100422399, LOC100505942,
LOC100506235, LOC100507053, LOC100507250, LOC100652758, LOC100996437, LOC100996660, LOC101927259, LOC101927344, LOC101927413, LOC101927572, LOC101927588, LOC101927687, LOC101927702, LOC101927993, LOC101928053, LOC101928087, LOC101928295, LOC101928525, LOC101928796, LOC101928965, LOC101929270, LOC101929408, LOC101929566, LOC101929609, LOC102723324,
LOC102723566, LOC102724135, LOC105274304, LOC105369147, LOC105369167, LOC105369728, LOC105369885, LOC105370061, LOC105370103, LOC105370532, LOC105370906, LOC105370921, LOC105370941, LOC105371083, LOC105371296, LOC105371430, LOC105371597, LOC105372165, LOC105372253, LOC105372295, LOC105372321, LOC105372430, LOC105372480, LOC105372705, LOC105372988,
LOC105373418, LOC105374655, LOC105375070, LOC105376892, LOC105376944, LOC105377134, LOC105377155, LOC105379327, LOC107984010, LOC107984643, LOC107984948, LOC107985020, LOC107985532, LOC107986277, LOC122455340, LOC122526780, LOC124900193, LOC124900217, LOC124900275, LOC124900339, LOC124900372, LOC124901355, LOC124901405, LOC124901582, LOC124902108,
LOC124902280, LOC124902453, LOC124902629, LOC124902769, LOC124902923, LOC124903031, LOC124903629, LOC124903670, LOC124903852, LOC124903931, LOC124904048, LOC124904154, LOC124904411, LOC124904522, LOC124904695, LOC124904795, LOC124904890, LOC124904917, LOC124905092, LOC124905134, LOC124906209, LOC124906892, LOC124907890, LOC124909425, LOC127814295,
LOC388282, LOC389602, LOC645967, LOC729732, LOC730098, LOC791091, LOH12CR2, LONP1, LONP2, LONRF1, LOXHD1, LOXL3, LPCAT2, LPCAT3, LPCAT4, LPGAT1, LPGAT1-AS1, LPIN1, LPIN2, LPIN3, LPXN, LRATD2, LRBA, LRCH3, LRCH4,
LRFN4, LRG1, LRGUK, LRIF1, LRIG1, LRIG2, LRIG2-DT, LRMDA, LRP12, LRP2BP, LRP3, LRP4-AS1, LRP6, LRP8, LRPAP1, LRPPRC, LRR1, LRRC1, LRRC14, LRRC20, LRRC23, LRRC24, LRRC27, LRRC28, LRRC32,
LRRC37A3, LRRC37A5P, LRRC37A6P, LRRC37B, LRRC40, LRRC41, LRRC42, LRRC45, LRRC46, LRRC47, LRRC49, LRRC51, LRRC56, LRRC57, LRRC58, LRRC59, LRRC63, LRRC71, LRRC74B, LRRC78P, LRRC8A, LRRC8B, LRRC8C, LRRC8C-DT, LRRC8D,
LRRC8E, LRRCC1, LRRFIP1, LRRFIP2, LRRIQ1, LRRIQ3, LRSAM1, LRWD1, LSG1, LSM1, LSM10, LSM11, LSM12, LSM14A, LSM14B, LSM2, LSM3, LSM4, LSM5, LSM6, LSM7, LSM8, LSR, LSS, LTAP1,
LTB4R, LTBP2, LTBP3, LTBP4, LTBR, LTN1, LTO1, LTV1, LUC7L, LUC7L2, LUC7L3, LUCAT1, LURAP1, LUZP1, LY6E, LYAR, LYG2, LYL1, LYN, LYNX1, LYPD5, LYPD6, LYPLA1, LYPLA2, LYPLAL1,
LYPLAL1-DT, LYRM1, LYRM2, LYRM9, LYSET, LYSMD1, LYSMD3, LYST, LZIC, LZTFL1, LZTR1, LZTS1, LZTS3, M6PR, MACC1, MACF1, MACIR, MACO1, MACROD1, MACROD2, MACROH2A1, MAD1L1, MAD2L1, MAD2L1BP, MAD2L2,
MADCAM1, MADD, MAEA, MAEL, MAF1, MAFA, MAFF, MAFG, MAFG-AS1, MAFK, MAFTRR, MAG, MAGEA12, MAGEB2, MAGED2, MAGEF1, MAGI1, MAGI3, MAGIX, MAGOH, MAGOH-DT, MAGOHB, MAGT1, MAJIN, MAK,
MAK16, MALAT1, MALSU1, MALT1, MAML1, MAML2, MAML3, MAN1A1, MAN1A2, MAN1B1, MAN1B1-DT, MAN1C1, MAN2A1, MAN2A2, MAN2B1, MAN2B2, MAN2C1, MANBA, MANBAL, MANEA, MANEA-DT, MANEAL, MANF, MANSC1, MAOB,
MAP1A, MAP1LC3A, MAP1LC3B, MAP1S, MAP2, MAP2K1, MAP2K2, MAP2K3, MAP2K4, MAP2K5, MAP2K5-DT, MAP2K7, MAP3K10, MAP3K11, MAP3K12, MAP3K14, MAP3K2, MAP3K20, MAP3K3, MAP3K5, MAP3K6, MAP3K7, MAP3K8, MAP3K9, MAP3K9-DT,
MAP4, MAP4K1, MAP4K1-AS1, MAP4K2, MAP4K3, MAP4K3-DT, MAP4K4, MAP4K5, MAP7-AS1, MAP7D1, MAPDA, MAPK1, MAPK13, MAPK14, MAPK1IP1L, MAPK3, MAPK6, MAPK6-DT, MAPK7, MAPK8, MAPK8IP2, MAPK8IP3, MAPK9, MAPKAP1, MAPKAPK2,
MAPKAPK5, MAPKAPK5-AS1, MAPKBP1, MAPRE1, MAPRE2, MAPRE3, MAPT, MARCHF2, MARCHF3, MARCHF4, MARCHF5, MARCHF6, MARCHF8, MARCHF9, MARCKS, MARCOL, MARF1, MARK2, MARK3, MARK4, MARS1, MARS2, MASCRNA, MASP2, MAST1,
MAST2, MAST3, MAST4, MASTL, MAT2A, MAT2B, MATCAP1, MATCAP2, MATN1, MATN1-AS1, MATN3, MATR3, MAU2, MAVS, MAX, MAZ, MBD1, MBD2, MBD3, MBD4, MBD5, MBD6, MBIP, MBLAC2, MBNL1,
MBNL2, MBOAT1, MBOAT2, MBOAT7, MBTD1, MBTPS1, MBTPS2, MC1R, MC5R, MCAM, MCAT, MCCC1, MCCC2, MCEE, MCF2L2, MCF2L2P1, MCFD2, MCIDAS, MCM10, MCM2, MCM3, MCM3AP, MCM3AP-AS1, MCM4, MCM5,
MCM6, MCM7, MCM8, MCM8-AS1, MCM9, MCMBP, MCOLN1, MCPH1, MCPH1-DT, MCRIP1, MCRIP2, MCRS1, MCTP1, MCTS2, MCU, MCUB, MDC1, MDC1-AS1, MDGA1, MDH1, MDH1B, MDH2, MDK, MDM2, MDM4,
MDN1, MDP1, ME1, ME2, MEA1, MEAF6, MEAK7, MECOM, MECP2, MECR, MED1, MED10, MED12, MED13, MED13L, MED14, MED15, MED16, MED17, MED18, MED20, MED21, MED22, MED23, MED24,
MED25, MED26, MED27, MED28, MED28-DT, MED29, MED30, MED31, MED4, MED7, MED9, MEF2A, MEF2C, MEF2C-AS1, MEF2D, MEGF6, MEGF8, MEGF9, MEI1, MEIG1, MEIOB, MEIOC, MEIS1, MEIS2, MELK,
MELTF, MELTF-AS1, MEMO1, MEMO1P4, MEN1, MEOX2, MEPCE, MESD, METAP1, METAP1D, METAP2, Metazoa_SRP, METRN, METTL1, METTL13, METTL14, METTL14-DT, METTL15, METTL16, METTL17, METTL18, METTL21A, METTL22, METTL23, METTL25,
METTL25B, METTL26, METTL27, METTL2A, METTL2B, METTL3, METTL4, METTL5, METTL8, METTL9, MEX3A, MEX3B, MEX3C, MEX3D, MFAP1, MFF, MFF-DT, MFGE8, MFHAS1, MFN2, MFSD1, MFSD11, MFSD12, MFSD2B, MFSD6,
MFSD8, MGA, MGAT1, MGAT2, MGAT4A, MGAT4B, MGAT5, MGAT5B, MGME1, MGRN1, MGST2, MGST3, MHENCR, MIA3, MIB1, MICA, MICA-AS1, MICAL1, MICAL2, MICAL3, MICALL2, MICB, MICOS10, MICOS10-DT, MICOS13,
MICU1, MICU2, MICU3, MID1, MID1IP1, MIDEAS, MIDN, MIEF2, MIEN1, MIER1, MIER2, MIER3, MIF4GD, MIF4GD-DT, MIGA2, MIIP, MILIP, MIMS1, MIMS2, MINCR, MINDY1, MINDY2, MINDY2-DT, MINDY3, MINDY4,
MINK1, MINPP1, MIOS, MIPEP, MIPEPP3, MIPOL1, MIR1205, MIR1208, MIR1228, MIR1284, MIR1289-1, MIR1302-3, MIR132, MIR142HG, MIR145, MIR153-1, MIR1538, MIR17HG, MIR181A2HG, MIR1911, MIR1915, MIR194-2HG, MIR200A, MIR202HG, MIR210,
MIR210HG, MIR2113HG, MIR212, MIR219A1, MIR2276, MIR22HG, MIR301B, MIR3065, MIR3143, MIR3178, MIR3180-5, MIR3181, MIR3188, MIR3189, MIR3190, MIR320A, MIR34AHG, MIR3613, MIR3621, MIR3649, MIR3659HG, MIR3661, MIR3667HG, MIR3678, MIR3681HG,
MIR378D2HG, MIR3912, MIR3913-1, MIR3928, MIR3936HG, MIR4252, MIR4258, MIR4259, MIR429, MIR4309, MIR4323, MIR4434, MIR4449, MIR4453HG, MIR4458HG, MIR4466, MIR4470, MIR4479, MIR449C, MIR4505, MIR4512, MIR4519, MIR4521, MIR4522, MIR4530,
MIR4531, MIR4638, MIR4655, MIR4659B, MIR4664, MIR4672, MIR4706, MIR4726, MIR4727, MIR4729, MIR4733, MIR4734, MIR4754, MIR4757, MIR4787, MIR4795, MIR4999, MIR5087, MIR5091, MIR5093, MIR5188, MIR548AL, MIR548AU, MIR5588, MIR563
